Organism: Homo sapiens
Source: Harmonizome dataset GO Biological Process Annotations 2015
Set type: biological process

Genes (54):
ACACA, ACACB, ADA, ADCYAP1, ADORA3, AQP1, AZIN2, BTK, CHRM5, CPT1A, CPT1B, CPT2, DRD1, EDN1, EDNRA, FCER1A, FCER1G, LYN, OAZ3, P2RX1, PARK7, PDZK1, PRKAA2, PRKAB2, PRKAG2,
PRKN, PSEN1, RHAG, RHBG, RHCE, RHCG, RHD, SLC12A2, SLC18A2, SLC18A3, SLC22A1, SLC22A16, SLC22A2, SLC22A3, SLC22A4, SLC22A5, SLC25A20, SLC44A1, SLC44A2, SLC44A4, SLC5A7, SLC6A3, SLC6A4, SNAP23, SNCA,
SYK, TAF7, XBP1, YWHAZ

Gene set: ammonium transport
The directed movement of ammonium into, out of or within a cell, or between cells, by means of some agent such as a transporter or pore. Ammonium is the cation NH4+ which is formed from N2 by root-nodule bacteria in leguminous plants and is an excretory product in ammonotelic animals. (Gene Ontology, GO_0015696)
Link: http://amigo.geneontology.org/amigo/term/GO:0015696
